GO term: B cell apoptotic process
Species: Rattus norvegicus
Database: Gene Ontology annotations
Description: Any apoptotic process in a B cell, a lymphocyte of B lineage with the phenotype CD19-positive and capable of B cell mediated immunity.
Identifier: GO:0001783
Synonyms: apoptosis of B cells; apoptosis of B lymphocytes; apoptosis of B-cells; apoptosis of B-lymphocytes; B cell programmed cell death by apoptosis; B lymphocyte apoptosis
Parent terms: is a lymphocyte apoptotic process
Child terms with annotated genes: B cell receptor apoptotic signaling pathway (2)
Aspect: biological process
Evidence codes: IEA electronic annotation; ISO sequence orthology; ISS sequence or structural similarity

Genes annotated directly (2):
- Bax (BCL2 associated X, apoptosis regulator): acts upstream of or within, ISO | involved in, ISS; ISO
- Tnfrsf21 (TNF receptor superfamily member 21): involved in, ISS; IEA; ISO

Genes annotated directly: acts upstream of or within, ISO (11):
Mir19a Traf3ip2 Mir17 Mir18a Crkl Bcl10 Bak1 Mir20a Pkn1 Mir106a Myc

Shown not to apply (1):
- Bcl10 : acts upstream of or within, ISO

Further genes annotated to more specific terms (1):
- Nfkbiz (NFKB inhibitor zeta)
